Organism: Homo sapiens
Source: miEAA, miRWalk GO mature

microRNAs (9):
hsa-miR-30a-5p, hsa-miR-92a-3p, hsa-miR-21-5p, hsa-miR-181a-5p, hsa-miR-185-5p, hsa-miR-16-5p, hsa-miR-186-5p, hsa-miR-155-5p, hsa-miR-124-3p

microRNA set: GO0060541 respiratory system development
